Organism: Homo sapiens
Source: ChEA3 tissue library, lung
Content: genes co-expressed with the factor in samples of this tissue

Co-expressed genes (300):
LEPROTL1 SKAP1 SH2D1A CD96 GIMAP7 STAT4 TRBC1 CAMK4 PYHIN1 PTPN4 RP11-75L1.2 CLEC2D IKZF1 TOMM20P2 DEF6 LCK GPR171 PTPRC STK4 P2RY10 PTPN22 TRAT1 ACAP1 EVI2A GPR174
RPA2 IFITM1 HERPUD2 ITM2A SP140 ARHGAP15 IL2RG KLRK1 TRBC2 CXCR4 GIMAP4 CD247 SAMD3 FCMR SELPLG ADPRM CD200R1 RHOH TNFSF8 TRAF3IP3 APOBEC3G MAP4K1 CD2 S1PR4 CRLF3
JAKMIP1 CXCR6 CD48 SH2D2A GNG2 FYN CEP85L SLA TANK KLRC4-KLRK1 CCL4 RASGRP1 TBCC RAC2 PARP8 TRAC CDC42SE2 ZNF831 KLHL28 SP4 LY9 SCML4 PTPRCAP IPCEF1 PSTPIP1
PRKCQ PPP2R5C SNAI3 CD69 NELL2 PRKCH BTG1 EOMES THEMIS SASH3 SIT1 ARPC2 PIK3IP1 PTPN7 ANKRD49 CCNH MAT2B ITGA4 ARHGAP25 CWF19L2 ARHGEF3 RASAL3 KLRC4 DENND2D CD53
LIME1 LPXN CD8B SNX20 IGHV1OR15-1 RP11-294C11.4 CYFIP2 ITK TIGIT ZAP70 LSP1 ZNF699 APBB1IP PDCD1 CBLB CD5 STK17B GZMK MCUB TBC1D10C TAP1 APOBEC3H GIMAP1-GIMAP5 PRDM1 IL2RB
RP11-23J18.1 IL21R RCSD1 GZMA PPP3CC CD3E UBASH3A GZMB NKG7 RAPGEF6 STK17A AOAH RESF1 CD3D CD8A KMT2E ARHGAP9 FASLG GZMH ICOS HCST CD27 GABPB1 PLEKHF1 BCL11B
IL16 INPP5D TAF7 CYTIP PSMB10 CORO1A RP11-705C15.2 SEPTIN1 PRF1 GZMM RGS1 PTGER4 OXNAD1 CASP8 JAK3 SARAF RASSF1 ARRDC5 CST7 MORC3 TDP1 AC013264.1 RNF34 IKZF3 GIMAP1
ATF7IP KLRG1 ITGB7 PVRIG BUB3 EMB RGS14 ADGRG5 LCP1 IL10RA GIT2 SLAMF7 ICAM3 ZNF800 TRGC2 ANKRD44 MYNN P2RY8 GPR18 CENPC ISG20 TRAV9-2 GFI1 ARAP2 TBX21
ABCD2 CRTAM CD58 TRGV7 PTPN2 TERF2IP SYTL3 FCRL3 SIRPG CNBP RASSF5 MATK KLF12 RORA ID2 RP4-742C19.12 RP11-61L23.2 RP4-583P15.14 GIMAP5 RP11-217O12.1 HENMT1 GIMAP2 LTB GPR65 ZNF80
CCSER2 CDC14A TRAV26-1 PAXX ARHGDIB RASA2 WNT1 GVINP1 IL12RB2 NFATC2 GPBP1 DUSP2 ADA HNRNPLL HCLS1 DENND1C IL27RA TIFA KCNA3 PRKACB CD52 LEF1 ZNF136 ABI3 PDE3B
CLEC2B TRBV7-9 LIMD2 CLECL1 TRAF6 CD3G TOX PEBP1P3 TRAV8-3 GAB3 FGD3 TRAV21 ITGAE RP11-16E23.4 KLRD1 ZNF830 LAG3 CTSW AL513412.1 GTF2B INPP4B GATA3 TRGV10 CTC-432M15.3 LYSMD2
POLR1H EVI2B NCR3 MCOLN2 ZNF394 MGAT4A SOCS1 TRBV18 RSBN1 PLAAT4 ARID5A FBXO42 ORAI1 GNGT2 GPR25 ZNF564 ZSCAN16 STN1 ELF1 SLFN12L ZFYVE28 RNF4 CD28 IFNG RP11-572P18.1

Transcription factor: ZNF14 (zinc finger protein 14)
